Gene set: Chronic graft-versus-host disease
Species: Homo sapiens
Database: Enrichr library DisGeNET
Set type: genes associated with a disease
Resource: https://www.disgenet.org

Genes (105):
- PTDSS1 (phosphatidylserine synthase 1)
- HLA-DPB1 (major histocompatibility complex, class II, DP beta 1)
- CD1D (CD1d molecule)
- NOTCH2 (notch receptor 2)
- BCR (BCR activator of RhoGEF and GTPase)
- VEGFA (vascular endothelial growth factor A)
- TNFSF10 (TNF superfamily member 10)
- TYMP (thymidine phosphorylase)
- CD19 (CD19 molecule)
- HGF (hepatocyte growth factor)
- SPN (sialophorin)
- CCL5 (C-C motif chemokine ligand 5)
- MIR21 (microRNA 21)
- IL10 (interleukin 10)
- SERPINA1 (serpin family A member 1)
- PIK3CB (phosphatidylinositol-4,5-bisphosphate 3-kinase catalytic subunit beta)
- IL23R (interleukin 23 receptor)
- AGTR2 (angiotensin II receptor type 2)
- A2M (alpha-2-macroglobulin)
- IFNG (interferon gamma)
- FCRL3 (Fc receptor like 3)
- HLA-C (major histocompatibility complex, class I, C)
- LTBR (lymphotoxin beta receptor)
- DPP4 (dipeptidyl peptidase 4)
- IL2RA (interleukin 2 receptor subunit alpha)
- GLI1 (GLI family zinc finger 1)
- CCR6 (C-C motif chemokine receptor 6)
- CSF3 (colony stimulating factor 3)
- PECAM1 (platelet and endothelial cell adhesion molecule 1)
- CAV1 (caveolin 1)
- IL17A (interleukin 17A)
- AGTR1 (angiotensin II receptor type 1)
- IL6 (interleukin 6)
- TFF3 (trefoil factor 3)
- GLI2 (GLI family zinc finger 2)
- HP (haptoglobin)
- LTB (lymphotoxin beta)
- CD27 (CD27 molecule)
- BMS1 (BMS1 ribosome biogenesis factor)
- HPSE (heparanase)
- HLA-B (major histocompatibility complex, class I, B)
- CD34 (CD34 molecule)
- PDE4A (phosphodiesterase 4A)
- VAV1 (vav guanine nucleotide exchange factor 1)
- SHH (sonic hedgehog signaling molecule)
- PARP1 (poly(ADP-ribose) polymerase 1)
- PPP1R2C (PPP1R2 family member C)
- IL4 (interleukin 4)
- CCL22 (C-C motif chemokine ligand 22)
- FOXP3 (forkhead box P3)
- ACACA (acetyl-CoA carboxylase alpha)
- KLRK1 (killer cell lectin like receptor K1)
- CLU (clusterin)
- TSSK1B (testis specific serine kinase 1B)
- IL7 (interleukin 7)
- DLAT (dihydrolipoamide S-acetyltransferase)
- LTB4R (leukotriene B4 receptor)
- NOD2 (nucleotide binding oligomerization domain containing 2)
- SMO (smoothened, frizzled class receptor)
- VDR (vitamin D receptor)
- TF (transferrin)
- SCT (secretin)
- DBA2 (Diamond-Blackfan anemia 2)
- ICOS (inducible T cell costimulator)
- HLA-A (major histocompatibility complex, class I, A)
- PIK3CG (phosphatidylinositol-4,5-bisphosphate 3-kinase catalytic subunit gamma)
- TNFSF13B (TNF superfamily member 13b)
- IL26 (interleukin 26)
- MICA (MHC class I polypeptide-related sequence A)
- ABL1 (ABL proto-oncogene 1, non-receptor tyrosine kinase)
- CANX (calnexin)
- FLT3 (fms related receptor tyrosine kinase 3)
- IL17F (interleukin 17F)
- CD3D (CD3 delta subunit of T-cell receptor complex)
- SHBG (sex hormone binding globulin)
- PIK3CD (phosphatidylinositol-4,5-bisphosphate 3-kinase catalytic subunit delta)
- KLRC4-KLRK1 (KLRC4-KLRK1 readthrough)
- LPO (lactoperoxidase)
- IL1RN (interleukin 1 receptor antagonist)
- TBCE (tubulin folding cofactor E)
- IL5 (interleukin 5)
- IL1A (interleukin 1 alpha)
- KIR2DS3 (killer cell immunoglobulin like receptor, two Ig domains and short cytoplasmic tail 3)
- IL32 (interleukin 32)
- AP5M1 (adaptor related protein complex 5 subunit mu 1)
- OR10A4 (olfactory receptor family 10 subfamily A member 4)
- CD28 (CD28 molecule)
- CR2 (complement C3d receptor 2)
- TLR9 (toll like receptor 9)
- IL7R (interleukin 7 receptor)
- AGT (angiotensinogen)
- REG3A (regenerating family member 3 alpha)
- CCR5 (C-C motif chemokine receptor 5)
- IL1B (interleukin 1 beta)
- TNF (tumor necrosis factor)
- ISG20 (interferon stimulated exonuclease gene 20)
- CST6 (cystatin E/M)
- PADI4 (peptidyl arginine deiminase 4)
- B3GAT1 (beta-1,3-glucuronyltransferase 1)
- APOA4 (apolipoprotein A4)
- IL2 (interleukin 2)
- PIK3CA (phosphatidylinositol-4,5-bisphosphate 3-kinase catalytic subunit alpha)
- BLNK (B cell linker)
- CST5 (cystatin D)
- FOSL2 (FOS like 2, AP-1 transcription factor subunit)
